microRNA set: GO0006936 muscle contraction
Species: Rattus norvegicus
Database: miEAA, miRWalk GO mature

microRNAs (6):
rno-miR-21-5p rno-miR-23a-3p rno-miR-27a-3p rno-miR-293-5p rno-miR-29c-3p rno-miR-338-3p
